SVP (AT2G22540) (part 3 of 3)
Arabidopsis thaliana, AGRIS AtRegNet

DAP-seq targets, PMID 27203113, continued:
VPS15, AT1G63820, AT2G18810, AT1G17960, AT4G00960, AT5G28930, AT2G05500, AT2G41960, NDL2, AT4G05582, CBP60G, AT2G31730, AT3G22540, AT4G08250, ACT8, AT5G48970, WOX1, AT1G63170, AT5G43410, AT1G63510, HIK, AT3G15610, ELF3, AT5G64030, GPAT3,
AT4G29276, AT3G27550, AT1G27470, AT4G14900, AT1G66500, AT5G06520, BUB3.2, SBH1, AT1G33470, AT2G19710, AT4G23470, AT1G63100, AT2G45230, AT5G04420, AT3G23200, AT5G25400, AT2G13274, AT4G24140, AT3G59660, AT3G32930, AT2G13851, IP5PII, TBL26, AT2G09820, AT1G27480,
ADF5, AT3G23300, AT4G36230, hemb2, AT4G16540, AT5G28085, AT4G36750, AT2G03000, CNGC16, SHP2, EHD1, AT3G58430, AGL82, AT2G25565, AT2G19970, AT2G23950, AT1G03720, AT2G32905, TCP17, AT2G19060, APRL5, AT4G29090, MIR405a, AT5G52890, RSH2,
AT5G44630, AT1G70150, AT1G48625, TAP38, AT1G12663, PYL2, AT1G06170, AT1G35190, AT4G16442, AT5G57340, SAT32, AT2G05050, MPK16, AT3G28450, AT4G18690, BGAL16, MSS3, AT3G22550, AT1G19900, AT1G21370, AT5G05320, EXPA8, AT2G03990, AT5G01760, AT3G51950,
AT5G01175, ILL5, AT5G24080, AT4G32820, ACS8, FUR1, GDPD3, AT4G24760, AT5G38220, TPR9, bZIP58, AT5G51180, HTH, AT5G28523, CYP90D1, RFC1, NVL, TPS11, AT5G41835, AT5G02530, AT1G10717, DPBF2, AT3G04960, MEMB12, AT5G03330,
DPB, AT5G36960, AT2G31110, AT2G31790, AT1G65485, AT5G59330, NAC028, GLIP5, AT1G21281, AT3G24750, CWLP, AT1G64310, AT2G14990, WOX13, AT5G28627, AT4G12423, AT1G49170, ARF1, AT4G22410, AT3G45160, LCR39, APT3, CYP94B3, AT3G11405, RLP38,
AT1G16290, EDA5, AT2G44940, DAR3, AT5G07330, AT4G34930, MIR844, LAF1, AT1G31940, iqd15, MSL6, AT2G39000, AT5G47460, SPI, AT5G28750, AT2G15450, AT5G53020, NHX3, AT5G59350, XTH5, AT2G24860, AT5G47380, PMEI5, AT5G53140, AT4G08264,
MBD13, AT1G56100, AT3G48745, AT2G34740, AT1G35330, AT1G35513, AT2G16410, AT4G08871, GPAT1, IAA1, AT5G18470, SKS6, AT3G03680, AT3G43170, AT1G80170, AT1G61660, AT3G58690, AT2G45300, AT3G22270, GIL1, UBC12, SMO2-1, AT4G05071, AT3G50620, AT1G41860,
TCP4, AT2G18270, ACBP3, AT5G35475, ASY3, AT1G55840, AT3G27470, CNGC12, AT1G17410, AT2G32970, AT1G63570, AT3G55573, AT5G05880, ATK1, AT1G07650, RPF1, AT4G13000, AT3G30310, AT2G24650, AT4G37880, GTE2, AT4G35589, AT3G22350, AT2G24748, AT4G33840,
AT4G10720, CSN5A, AT3G43660, AT1G76620, MEI1, AT5G34431, AT5G11230, SETH5, AT4G08830, AT3G11385, FUS3, AT4G38660, AT5G41450, TPPE, AT1G07560, AT2G29040, ABCG8, AT3G10680, AT1G10410, AT5G19095, FBA4, MEF20, AT5G19060, AT3G46770, ACX3,
YUC6, AT3G32021, AT3G43436, AT5G44940, AT3G24420, AT3G19430, AT1G27100, AT5G38950, GSTU26, RHD1, AT1G78410, AT2G01580, AT2G14690, GASA6, PUM3, AT2G47610, NRT1.7, ARK3, AT3G10790, AT1G06580, AT5G23510, MIR156e, emb1507, AT1G43886, AT2G17830,
AT1G14240, AT3G56510, AT3G03790, SCRL26, PHB2, AT5G28642, AT3G08980, AT4G37900, AT1G17145, AT2G06810, RIN3, AT5G37790, SCPL34, AT5G06560, AT5G28625, AT5G45950, AT4G14746, LCR31, AT5G21030, IWS1, AT1G43040, AT1G50850, PLP6, DG1, AT4G11340,
UXS5, ATCSLA09, RST1, AT1G19860, WRKY49, RECA2, AT3G03060, AT2G22620, AT1G58220, AT1G31900, SADHU9-1, HR1, UGT73C2, AT3G50790, UNE18, AT4G02420, AT1G76870, MYB70, MIR168a, AT1G35780, PS1, AT5G09463, AT1G60060, JAZ12, KT2,
AT1G62835, AT3G32091, ATK4, scpl29, AT5G05090, TBL33, AT2G25737, LBO1, MYB121, AGL15, AT3G32164, CYP86C2, AT5G67630, AT3G30345, AT3G31314, AT5G49260, AT1G56190, ICK5, AT2G39240, AT2G05995, AT1G01260, AT3G07110, CPK31, AT3G55710, AT4G21630,
AT2G29070, AT4G30872, OFP14, ATG18C, AT5G24735, AT2G10530, CCH, PEX10, AT1G53970, AT4G09560, YAB5, AT1G04780, CYP71B2, AT5G04390, TPS14, AT5G62950, ZIP2, AT3G43141, AT3G04050, AT2G17810, STO, AT1G30475, AT3G21540, AT1G78860, AT2G45120,
AT-HF, AT2G37370, AT1G58561, AT1G10310, AT4G09870, AT4G04545, CYP94B1, AT5G63490, AT1G24148, CLE17, LAC5, IMS2, AT1G21140, AT2G17610, CHX12, AT3G23080, FAH2, AT1G18530, AT2G18490, AT1G58230, AT2G40640, AT2G13630, AT4G25620, UVH1, AT4G16330,
AT5G23989, AT5G47180, EMB2730, SETH3, AT5G57400, AT3G32940, AT1G19330, NAC061, AT5G08400, AT3G25930, AT5G01010, AT1G51790, AT1G29010, EIF2 ALPHA, AT2G05110, RTV1, RLP25, AT4G15460, EIN4, ENT4, AT1G50954, SP1L1, GAPCP-1, AT1G75510, AT1G43960,
CYP706A5, AT4G01975, AT4G08949, AT1G20500, TAS1A, AT2G35250, AT5G11430, ARABIDILLO-2, ARC3, AT4G21240, CHX21, AT5G52730, ADS1, RPN5B, ING1, AT3G31909, AT1G63850, AT1G55805, TKL, AT3G49790, AT3G60340, XLG1, AT5G22440, AT4G39380, AT2G15220,
MIR830, AT3G16175, NHX4, ORG1, AT3G29175, AT3G43960, AT4G21970, PAKRP1, AT1G79520, SNRK2.9, AT3G24250, AT1G14210, DREB1A, AT4G30800, AT3G14560, AT1G80440, AT1G49640, AT4G03730, AT4G11175, AG, GLN1;4, AT1G78150, PUM23, AT5G04860, AT1G56030,
AT3G28925, BLH2, AT1G58010, AT4G01260, AT1G18720, ATML1, AT1G68490, EXO70E1, AT4G09950, AGL31, RLP14, QWRF4, NIG, AT4G23440, ADF2, RL6, AT5G64250, AT2G39360, CRR28, AT1G22767, AT4G18570, AT1G63480, AT1G64150, SEC3A, AT4G10465,
AT1G64380, NET3A, AT1G60075, SPT, AT2G30780, AT3G13120, CAF1a, AT5G45440, ESC, NRPB3, ZIFL1, AT4G09565, AT1G36380, AT1G09060, AT2G17140, AT5G32410, AT3G47490, AT1G70010, MTO1, AT3G23960, AT2G04360, AT5G42640, DEK1, SKIP2, AT1G44820,
ETT, AT1G09480, AT3G28940, AT4G33070, GIF3, AT3G29970, AT1G75060, CPN20, AT2G06822, AT1G66190, AT3G61410, AT5G34920, AT2G07687, AT5G38005, AT3G15240, ABCB3, AT2G02210, AT1G69050, AT3G21670, AT5G08520, AT5G35680, AT4G17565, AT4G05160, AT5G04440, AT5G53030,
AT5G53960, CYP706A4, AT2G41450, CRK40, SBT3.12, XTH31, AT5G58740, AT3G52900, CRF8, AT2G41130, AT5G36015, AT1G55000, AT1G55390, AT5G54540, AT1G72416, AT4G04407, AT5G38750, EMB3126, AIG1, AT5G23760, AT4G07425, AT3G60972, POLD4, AT1G02080, AT1G33785,
AT4G14380, AT2G36440, AT3G55910, AT5G35602, AT4G08230, AT1G10865, PLT2, AT2G03740, AT1G37000, AT4G22217, AT2G19220, AT3G08030, PLC5, AT5G18650, AT5G45360, HVA22C, RHA1, EMB1006, PTAC17, AT2G29290, AT1G21150, COR314-TM2, UPL2, AT1G73020, TH7,
AT5G45500, AT1G14345, AT3G28700, CBF2, MCM5, AT1G51000, AT3G52460, AT5G40000, AT4G02740, AT3G07350, AT1G17744, AT4G36600, AT3G27325, AT5G15390, AT2G04770, AT5G44390, INP1, AT5G14495, AT5G50030, AT1G08160, AT5G57230, AT2G04910, AT4G14305, DLAH, AT3G50320,
AT3G28480, AT2G07150, GIS2, AT3G61571, CYP98A3, AT4G19980, AT4G16930, AT5G37130, AT5G53780, HAF01, AT1G60770, VIT1, AT5G12150, AT1G74860, AT1G44940, EXGT-A3, AT5G50423, AT3G46901, PP2C5, AT5G37460, AT2G43930, AT5G08600, AT3G47410, AT4G19452, AT5G67350,
AT2G02840, AT5G03880, AT2G28370, AT2G38980, NFU2, BGLU32, AT5G57750, SUVH3, PSKR2, AT1G09026, AT5G13260, AT3G45200, AT2G06165, AT2G46520, AT5G25102, AT1G35930, ABCI14, AT2G13290, AT3G09032, AT4G11320, BNQ3, WRKY21, AT1G16960, AT5G35995, AT1G47470,
AT3G03940, AT1G75760, AT4G18905, AT3G55720, AT5G42360, PRE5, AT5G40900, ABCG34, AT5G29024, AT4G17790, RTFL4, AT4G22360, AT2G37100, RTFL17, AT1G35535, AT4G08599, PMAT1, AT5G62370, AT2G46308, AT5G03380, AT4G03920, RLM3, AT2G21160, AT4G22650, AT3G58020,
CDPK6, AT3G05935, AT1G62870, DL3, CYCA1;1, 4CL1, AT1G47370, JAL31, AT3G07150, AT4G10530, EMB1241, AT4G20040, AT2G04590, AT1G19690, UBQ12, AT2G31590, AT3G08920, WRKY60, AT2G11870, AT1G37035, AT4G08262, AT5G43660, AT2G45135, AT3G61763, AT1G66510,
AT1G35660, FCLY, AT4G11745, XTH10, AT1G75600, UBC30, MSRB9, UPB1, AT3G57200, AT5G59790, AT5G48595, GA3, AT5G41401, AT2G12620, AT5G39880, AT3G49520, TT10, AT3G29630, AT4G08151, U1-70K, AT5G09430, PUB24, RWA1, AT3G04160, TT8,
AT4G10170, MYB1, WRKY3, AT5G33270, AT3G07270, ATCHX1, DRB2, PDCB4, AT1G77480, AT4G26470, SNZ, EXPA10, AT1G47900, AT3G60800, AT2G06985, AT5G37950, AT4G20290, EDA8, AT2G23142, AT5G50915, AT2G31670, AT2G18193, HEME1, AT5G08350, AT3G42796,
AT1G37080, ABCC1, ALDH10A9, mtHsc70-1, UBP13, AT3G27870, AT5G39430, AT4G34950, AR791, AT5G47530, PBS3, AT2G28080, AT3G45443, AT5G64395, AT4G11810, AT5G61570, AT3G50710, AT3G20260, AT1G55470, AT4G27840, AT1G16360, AT5G50450, ALB4, AT5G37310, TDT,
AT2G48030, AT1G43895, AT3G54290, RALFL31, AT5G43640, AT3G60990, CAT3, AT4G01490, AT1G30130, AT2G28120, AT4G17080, AT5G50880, SQE2, AT5G49850, AT1G74640, AT4G20840, AT3G21481, AT1G51538, AT2G47020, HCA2, BT4, HMG, AT3G06460, ABCD2, AT5G25100,
AT3G14580, AT3G31490, LAS, AVP1, AT2G28140, AT1G21490, AT5G25280, AT5G63225, ERD2, AT5G22050, AT1G75891, AT4G35910, AT1G15800, LAC14, AT2G04063, OLI2, PMT1, AT5G15500, AT1G63560, AT1G28600, SPL4, AT4G04440, BAM1, AT1G77145, MRN1,
AT3G51930, AT5G56880, AT1G50590, AT3G57400, AT5G08430, AT5G59260, AT1G34230, BT5, MBP1, SK13, AUG6, AT3G58230, PFA-DSP1, AT1G50750, BZIP9, AT2G07788, AT4G18030, BBX9, AT3G56275, AT1G32172, AT3G48830, AT3G15534, AT5G07315, AT1G64250, LINC4,
FTSZ2-1, AT2G14630, AT2G44240, AT1G72430, AT5G33075, AT3G30456, UFD1, AT2G14280, AT4G30410, AT1G47340, AT5G01320, TH8, AT4G06557, ZW18, AT4G11040, FAC1, MYB73, CYP96A1, TRM4, MEKK1, AIR1, AT2G47690, AT2G12557, AT1G80580, AT1G11684,
G6PD3, AT2G15750, AGL30, PME1, AT4G03873, AT5G26280, AT1G63770, AT2G05770, AT2G03630, AT1G72220, TLP1, AT1G30190, AT3G56790, CB5-B, CBSX6, KT2/3, PIP5K1, AT3G25910, AT5G25440, AT1G01390, TAR1, AT1G42703, RTFL8, APC7, AT1G07700,
AT3G32435, HB24, AT3G22104, ACL, AT2G38150, AT5G44260, HEME2, AT1G80850, AT3G29773, AT3G21080, SWEET14, AT3G25485, AT2G30540, AT1G27640, AT1G71980, TGH, AT4G00124, MAF1, SUE4, AT4G38930, GAI, GlcNAc1pUT1, SDG38, SADHU3-2, AT3G21530,
AT2G19270, AT2G18876, AT1G69710, NF-YB1, AT3G45256, AT2G31902, AT5G52380, CIPK23, AT1G53250, XPL1, AT4G28080, AT2G24420, AT3G18870, AT3G44755, AT2G12410, AT4G37210, PDV1, AT4G35750, SQD2, AT5G02420, SRS6, AT4G02465, AT3G02160, PHT1;9, AT4G08550,
PTB1, TRE1, AT1G65090, AT2G35050, AT5G54410, AT3G23090, NDT1, CPK24, AT1G22440, EMB2785, AT3G25700, AT2G28507, AT2G47500, AT1G48390, KAT2, AT1G21580, AT3G24230, SIG2, AT3G63480, RAB6A, MORF4, AT1G32190, AT1G74510, NAC038, AT1G36890,
AT1G51090, AT4G34760, XTH12, AT2G47485, AT3G29150, AT4G36820, AT1G17790, AT1G55260, RGL1, RTNLB13, AT3G26130, AT4G05497, EER4, SRF5, AT5G28880, SHM4, PGSIP1, PFK1, AT4G22530, ABCC11, AT5G18720, BIN2, AT3G52320, AT4G10320, AT3G51710,
AT3G31068, SRO4, AT2G45540, AT1G49490, AT4G35940, TT4, CKX6, AT1G03920, WRKY67, AT1G02380, AT5G09462, AT4G14815, RHS14, AT5G26640, AT1G76250, AT5G38340, BBX17, AT2G04620, GXMT1, MPK1, AT5G58610, AT1G16860, AT1G10090, AT3G60270, AT4G25225,
SYN4, NAC012, AT3G14280, HUB1, SFH12, XI-I, AT1G70782, FVE, MSRB8, AT4G22320, CYP81D6, AT4G38810, AT1G61900, AT1G05780, TGG3, AT2G35130, AT5G65440, PIR121, AT3G50560, ROD1, XIE, KUP10, SCPL12, AT1G07200, AT2G39260,
LOG1, AT2G30120, RBP47A, SYCO ARATH, RP1, AT2G07510, AT1G43145, PAP24, ARP2, TRM15, ATHB-15, MYB76, AT1G21070, AT2G46000, AT1G50050, PME38, LCR, AT2G43490, AT4G20810, AT1G43781, AT2G26865, TRFL8, AT3G24240, AT4G30260, AT3G01860,
AT3G50845, AT1G62650, CLC-F, AT5G67460, WRKY64, AT1G36270, AT5G09461, AT5G45460, AT2G15240, AT1G15610, RGLG1, AT5G01260, AT5G44720, AT2G11320, AT1G73170, AT3G18020, AT5G19510, AT3G42356, ARR3, SAG101, AT5G66770, BRG1, ARA12, AT2G41020, NAC052,
AT5G40460, COX17, AT5G18940, AT2G12510, AT4G22212, AT5G38760, AT1G41760, PR-1-LIKE, PEX4, AT5G41840, AT5G25580, PLDBETA2, AT1G66540, PIP2;5, AT3G12850, CRR1, AT4G03827, AT4G37080, CW9, AT1G42816, CYCD3;1, AT1G36070, PIP, IBR3, AT2G18150,
AT5G13140, AT2G41380, ORP2B, UGT84A2, AT5G60800, AT4G40030, AT1G44740, AT1G58055, BETAG4, ELF4-L3, AT1G28280, AT5G28468, AT1G09490, AT1G12070, AT1G29025, GA2OX8, BSM, BPEp, SMC6A, AT4G22470, SWEET17, AT1G04500, emb2394, AT2G43760, AT3G14860,
AT5G44290, AT5G42445, AT3G20430, AT4G23770, AT1G10610, AT4G08170, AT5G09570, PHT1;4, RGE1, AT3G42220, AT3G10770, AT4G38760, AT5G37474, RABG1, AT2G06180, AT1G26940, AT3G42700, ABCC6, UMAMIT27, AT5G53820, WAT1, NIMIN1, AT5G44910, AT1G27090, MAN2,
AT2G15770, AT3G42179, AT4G06654, AT4G27090, AT1G46192, AT3G14890, AT4G06748, AT4G26540, AT2G16510, MUM4, HDT4, AT3G62220, ST2A, AT1G62550, AT3G09000, AT2G17940, AT3G52302, CRK33, PAS1, AT1G34640, MRL7, AT2G21300, IAA28, AT1G50280, MIR843,
AT4G08039, LTP, AT2G11851, AT3G62190, AT1G61610, AT1G12451, AT3G05180, ELIP1, AT3G43523, SWEET4, SOB5, AT4G09731, AT5G16300, AT1G33180, AT3G27400, AT5G53150, AT5G51280, AT4G24015, CYP703A2, AT2G22210, AT5G62460, UMAMIT11, AT4G09930, AT3G03776, AT3G22070,
AT3G08600, AT3G22275, AT5G57720, MIR171b, BGLU17, AT3G60980, SNG1, AT5G11710, FRA3, AT3G01270, AT1G30350, GYRB3, AT4G14315, AT3G52480, FAD2, AT1G69828, MIR417, AT5G05900, AT3G28770, AT4G00920, AGL6, AT1G27900, AT1G16690, PLDBETA1, MKK9,
UBP1, ELI3-1, AT5G57290, AT4G11030, ACA1, AT2G45126, AT5G66720, AT5G05310, AT1G67200, AT1G70570, BG3, AT2G17064, AT3G26580, AT2G10910, AT5G11930, AT2G22122, AT3G28460, TT2, AT3G53810, AT1G02460, AT3G16370, AT3G15470, AT1G50390, EXL4, AT1G20760,
AT5G02860, SNRK2.3, AT4G33920, GPX1, AT1G45020, AT1G42655, AT2G14410, AT2G32640, AT4G10845, RBL2, AT5G42170, GID1C, AT4G02180, FBH4, AT1G22410, AT4G15053, AT2G27630, AT5G38610, DWF5, NF-YB13, AT3G23880, MUTE, AT2G06420, UBC31, HOT5,
AT2G26695, AT2G22510, AT5G63740, CIP4.1, BGAL5, AT5G08720, ABCF2, AT2G35590, AT5G17090, SLG1, AT1G51035, AT2G27870, AT3G49100, SBP3, AT5G28190, AT3G33055, MYB96, VAMP721, CAM5, SEC8, AT4G29790, AT2G18530, AT5G10920, AT2G18680, AT5G37360,
AT1G31030, AT1G20290, MYB49, AT3G11120, AT1G15790, ACS9, VHA-A2, AT5G67245, AT4G16010, DSEL, AT3G20655, ATPP2-B3, RR2, CRCK3, SOT16, CYP78A8, AT5G43401, IBR10, HIRA, AOC4, AT5G53490, AT3G16565, AT1G01270, AT2G01460, AT2G34150,
BUG22, ATG2, AT3G22410, AT2G46550, BZO2H3, PIA1, WOX11, AT1G33110, AT5G03995, AT2G07180, IMPA-7, AT5G40382, AT1G66235, AT2G12385, NIT1, AT3G21330, AT2G46995, SRF4, UXS4, AT2G14030, AT1G59780, AT5G54320, AT1G68400, AT2G04870, AZG2,
TBL5, LCR84, IAA18, AT5G35730, AT4G21605, CAX9, AT4G06742, AT5G37940, AT5G33410, AT3G19920, EXPA17, SOS1, AT3G62930, AT5G27830, AT1G36360, AT2G45390, AT2G36030, EDA30, NTL, PIRL4, AT3G05130, AT2G22060, LPD1, GLC, AT5G28765,
AT3G07510, AT1G05510, AT1G24650, FD, AT1G12390, AGL99, UGT71C1, AT1G04300, PP2-A12, AT1G35590, AT3G13525, RRC1, AT3G44262, AT3G53890, AT5G48200, AT1G75480, AT5G06060, AT3G63340, AT1G18382, AT3G62900, AT2G10605, NF-YA2, AT2G23960, AT5G52975, AT1G52050,
AT5G57860, AT3G60920, AT4G27220, BON1, AT5G12460, AT5G03858, AT5G10630, AT2G04043, ABF1, TIC55-II, AT3G05755, AT2G17910, AT2G19180, RBL1, AT3G01345, PR1, UBC9, MIM, AT3G43940, UCP5, AT5G24790, AT1G10120, AT4G13600, ATRX, AT5G25340,
AT2G16760, AT1G74840, CNGC6, OZF2, AT1G28591, AT1G72131, AT5G04980, ATSYTF, scpl42, AT1G31040, AT4G00530, AT1G41803, AT3G47800, RHA2B, GSTL3, AT5G48515, PLL2, AT5G66430, ATC, PIN7, TPR7, AT5G01250, NPR1, GATL3, AT1G42430,
OPR3, AT2G13463, BEE3, AT1G76590, FER, AT1G11360, AT5G54090, AT5G24830, AT3G30724, AT5G65650, AT1G53110, AT4G03610, AT1G69860, AT2G24165, AT3G09505, DIN2, AT3G45242, AT1G54620, DEG1, AT3G43142, AT1G45240, AT5G03660, AT2G12580, AT1G72490, DUF2,
AT4G21902, AT5G39230, AT1G27008, AT1G75590, AT1G41820, AT5G11400, AT4G01460, AT4G04750, LEC2, OFP3, AT2G47790, AT5G32654, AT5G28526, AT4G15980, MCM9, AT1G52450, AT5G22355, AT5G50310, AT2G40720, NINJA, AT2G34110, NAK, AT1G11960, GRF4, AT3G58165,
NAD-ME1, AHP4, RXF12, AT1G47770, TCP24, XBAT32, SUVH6, AT5G67200, AT4G28020, ABIL3, AT4G05523, AT2G07362, AT5G62970, AT1G09794, AT3G01310, AT2G12890, AT4G39040, AT2G37440, AT5G13720, AT2G03290, AT1G12672, FBS3, A/N-InvD, NRAMP6, AT2G14860,
AT3G05610, AAC1, AT5G19800, AT3G22160, AT3G60150, AT2G22580, AT1G23050, AT1G04320, AT4G30830, AT4G36925, AT1G77525, MLO8, AT5G42760, GPRI1, AT4G06558, NOV, HA4, AT1G31093, AT1G49900, AT3G06340, AT3G49610, JLO, TIL1, ASG2, AT1G71870,
SAR1, AT1G31730, AT1G58420, AT2G42560, AT1G70740, AT4G38710, AT1G67760, CRK10, AT2G18180, AT5G67430, AT1G20380, MYB97, GR1, AT3G42245, AT2G33205, ACI1, PBF1, GAUT10, AT5G34852, AT3G43980, AT1G57765, ABC1, AT5G41170, AT2G05801, DUR3,
AT4G04260, PIP2E, ELF5A-1, BAM7, GRF2, IPT7, MSL9, MRH6, VHA-E3, AT5G14410, AT1G75388, ARL1, AT1G67580, PYL1, PRPL35, BEE1, PHOS32, AT1G11670, AT1G80280, MLH3, AT4G17713, TGA3, PMSR1, AT1G29680, GT2,
AT1G03502, CAS1, PRF5, AT5G40847, ENODL16, NAC080, AT5G46877, AT1G23790, FDH, FAO3, AT3G26483, A/N-InvA, IAA19, HMG1, AT1G28100, ABCG12, DDI1, AT3G44516, AT1G61740, AT4G12050, AT3G18150, AT5G21280, ADPG1, CYP78A9, MYB57,
AT4G04990, AS2, SGR2, AT1G05310, AT5G05130, PRAF1, OPT9, AT3G32310, AT5G15950, AT5G49960, UBC3, AT3G12730, FKBP53, AT4G27270, CYP704A2, AT1G59725, AT1G07100, AT1G16840, AT1G68140, AT1G37057, ELC-Like, AT3G50610, AT4G04190, AT1G44780, AT1G56620,
TCP1, AT5G35805, AT2G06922, WOX4, LACS6, MIR169l, CYP702A6, AT1G60400, AT5G23390, SNF7.2, AT3G09080, THO5, AT2G40233, PGA4, AT1G42888, AT1G49230, AT4G03500, PKT3, AT4G10060, AT5G28400, BGLU21, CGL1, AT1G11970, AGL90, AT1G66260,
AT1G28306, AT1G09190, AT3G02820, AT3G14172, PEX11A, AGO5, CIA2, AT2G26230, PP2A-1, AT1G50732, RABG3A, AT2G24250, AT2G38070, AT1G08340, AT3G06962, PGLP2, RCF3, AT5G38840, AT4G13611, AT2G06960, AT3G10210, QRT2, AT2G13150, AT1G43997, AT5G14860,
AT5G11360, AT1G45160, AOP2, AT2G06820, BZR1, SAH7, AT2G32020, AT5G35640, AT2G42975, AT1G24600, AT1G09510, AT2G07791, AT2G22900, AT2G44735, AT1G28700, AT5G17530, AT2G06166, AT5G24610, NAC007, KP1, AT4G28070, LST8-1, AT1G24580, GAMMA-TIP, AT3G51290,
MUR4, EMB2773, GSA2, AT5G15340, AT1G77765, AT4G07516, AT4G06718, AT2G12646, AT3G21295, AT2G14060, TPS21, AT3G12170, CLT3, SDT, mSFC1, DRD1, AT5G13181, GRF1, AT1G44542, AT5G54569, AT3G12190, AT3G48450, AT5G55620, BUB3.1, AT1G08735,
AT5G44680, AT5G52880, AT5G58390, AT3G49420, AT1G19400, AT5G41510, AT5G31891, AT4G11770, FRA8, AT5G49665, AT5G44020, AT4G29690, AT1G17940, AT5G29550, AT2G38730, NFC5, AT5G43175, SVL1, AT5G65820, KUP6, COX10, AT1G20370, TPX1, AT1G32520, PMAT2,
TIP2, EGY1, AT5G45350, VTC5, MED10A, AT1G70430, AUG1, CKX7, AT4G26010, AT2G12945, AT5G33415, AT1G65030, NHL25, GH9B6, AT4G25090, AT5G48510, AT4G06556, WIP2, AT2G30450, AT1G43690, SUP, AT4G28670, AT2G36325, NQR, UMAMIT30,
AT5G62610, BGAL3, AT5G24580, PHI-1, CID13, AT3G13350, AT3G27800, AT3G57210, SPP1, HIPL2, MYB110, AT1G09640, AT3G30848, AT3G10575, AT4G14970, AT3G47980, AT3G14100, AT5G42310, AT1G53290, alpha-ADR, AT5G15260, CID9, AT2G02835, ABCG7, AT3G01660,
AT4G31030, AT1G59850, AT2G36600, AT1G20310, Plsp2A, AT1G24265, AT1G27850, AAE3, AT1G16310, CIPK22, AT4G13470, PUT2, AMT1;2, C2, AT2G26692, AT2G21840, AT2G07784, AT5G50780, AT3G61160, PLAT3, AT1G33475, AT4G23530, RPF3, AT1G16905, AT5G20370,
AT5G39540, SDR2, AT1G07750, AT5G11650, AT1G75730, AT5G48175, AT2G43470, AT2G21920, AT2G22530, AT3G13800, AtSec20, AT1G13605, IRX9-L, AT1G49800, OFP9, AT5G38540, AT5G41071, PFC1, AT5G27160, AT3G08880, HB22, AT5G63630, AT2G11820, SHA1, AT4G22580,
AT3G43835, AT4G13840, MYB65, AT4G11860, MES12, AT3G50550, AT3G23320, AT5G42490, AT4G29905, AT3G27910, AT3G62988, PFK3, AT2G45850, AT1G35740, AT1G70518, RBK2, AT2G22795, AT4G01130, AT4G11450, AT1G37113, AT5G47229, AT2G15045, CYCD3;3, AT4G01575, AT2G01667,
AT5G38850, PDS3, AT1G12380, AT1G55675, AT5G16336, AIL7, AT1G60700, CAX2, AT5G49680, EMB3012, AT3G25610, ET2, CBL2, AT5G38230, HST, AT3G63450, scpl23, VIIIA, AT1G36920, AT1G44010, AT4G19140, AT2G26680, AT2G18780, AT5G42740, AT1G15240,
MSH4, AT5G45320, AT3G52530, AT3G12210, FTRA1, ACD32.1, AT2G17540, AT4G28025, AT5G58370, BGLU1, AT3G07010, SAMC1, PLR1, AT3G01472, AT3G50337, AT2G10950, MYB27, FUT6, AT2G37610, NIC3, AT3G18570, AT3G51057, INT1, AT4G37445, SK42,
AT4G15120, AT5G42140, AT3G31310, AT4G22290, TIM9, LOX6, AT4G38860, GRX480, AT1G18470, AT1G53790, AT2G22100, ACA2, CYP71A15, AT1G64760, UPL6, AT5G36000, AT3G44450, HAT3.1, PHYE, AT3G49080, AT5G27930, BSH, ESP3, AT5G28600, AT4G10600,
AT2G45460, AT5G53320, AT1G41755, CDS4, EMB3003, AT2G24360, AT1G14020, AT1G24640, PLC8, AT5G41800, PLL4, AT5G06050, SFC, ECA1, SMC3, AT2G27610, AT4G25845, AT5G06830, ARP4A, AT5G45030, AIM1, ARF9, AT1G31072, AT1G34400, AT1G44180,
MYB118, AT1G07080, AT1G47330, AT3G14431, DJ1C, AT5G64220, VIP4, UNE4, MYB42, AT5G40270, AT1G64625, AT1G33300, AT2G26600, ENODL13, AT1G11800, AT1G21940, AT1G36220, AT5G05550, AT1G01970, AT1G19430, AT5G22580, AT5G30628, AT3G07280, SPL14, PDLP1,
AT3G50123, AT2G35765, AT2G24700, AT4G33625, AT4G17810, PSAN, AT5G03120, AT1G61100, AT3G22180, TAA1, PP2A, AT4G03570, AT3G02750, AT5G18040, AT2G41810, AT3G42656, AT4G29950, CYP83B1, AT2G34890, RR3, AT3G13070, CLPB3, PHT4;6, AT5G61560, QRT3,
AT4G18970, CNGC3, SAR2, AT5G60090, AT1G64450, AT5G28605, AT5G42955, KIPK, AT4G08190, AT1G22490, AT1G27000, AT1G57620, ATSDI1, HERK1, AT2G06290, AT1G56310, AT5G59305, AT3G46260, AT4G14272, AT5G08440, SDE3, CHX25, AT1G11540, AT4G25400, AT4G22820,
AT2G41390, AT3G50690, AT5G38200, AT3G11130, CLF, AT4G37250, EMB2217, GSTU24, AT1G75670, AT1G45140, AT4G02940, YSL7, AT1G08580, AT4G19180, AT5G65260, CYP84A4, AT5G60680, AT1G10980, AT1G09176, AT3G44330, AT4G10730, AT3G14170, AT5G44345, DOF2, AT4G33810,
AT3G45851, AT5G19570, AT4G07498, AT1G02210, AT2G35215, AT4G36195, NAC032, AT3G04184, AT5G26600, PGSIP8, MSRB5, AT3G27420, AT5G43690, AT5G03140, AT4G26055, AT3G60410, AT3G12965, SERK4, AT4G35240, AT2G07280, AT4G35510, AT4G19590, PUX2, AT3G58550, AT1G49200,
AT3G19100, EMB1873, CYCA3;4, AT2G26511, AT3G26800, CYP71A27, AT2G38544, AT3G43880, AT1G55680, AT5G14720, AT3G49410, CSD1, AT4G03260, AT5G20780, AT3G10780, AT2G48060, AT4G17100, AT1G76800, TTL4, AT4G04460, AT5G28545, AT3G60040, AT2G24834, RLP27, AT3G21338,
AT1G35120, AT1G77780, AT3G15410, AT4G24130, AT4G38050, AT5G38550, DGK7, LBD4, AT4G08091, AT3G29820, AT3G49550, PP2-A2, AT5G26630, AT4G10490, RAP2.10, AT4G32530, AT4G20730, AT3G02315, AT4G06521, AT1G19320, ARA-2, SR1, AT4G17860, AT5G45840, AT4G31140,
AT4G36150, AT4G16940, EXPA4, AT2G06060, AT3G51530, AT2G17036, AT5G66270, ASP4, QUL2, AT4G36180, TPPD, EXO70H7, Cpn60beta2, FEZ, AT3G20015, KAC2, NAC103, JP630, SLP2, AT3G45955, AT5G22620, AT3G01930, scpl46, AT2G13830, SOB3,
TRX5, DSS1(V), KEG, AT1G44830, AT5G60285, AT1G51970, APG3, BOP2, AT5G54850, AT2G13115, NLP1, SVR7, AT1G73970, AT5G26330, ERO2, KIN10, AT2G23780, AT5G49040, SAUL1, AT2G36402, AT2G15025, PME61, PHOT1, REP, AT4G25680,
AT1G11380, AT2G13335, BIK1, AT5G62890, SIGE, LEC1, AT3G02880, RPS15, AT1G23700, AT1G12411, AT5G01595, SEC3B, AT4G21065, AT1G14600, AT1G24220, AT4G35905, CYP71B33, AT5G02240, AT3G46600, AT1G45688, HVA22E, AT4G18372, AT3G45260, AT2G05640, AT3G26670,
UDG4, AT1G27550, ABCB5, AT2G37220, AT1G36630, AT3G10585, ABR1, AT3G55180, AT4G07666, RPN13, AT2G28310, AT3G53600, CSN5B, AT2G13460, AT5G41780, MEE53, AT4G14460, AT2G34310, CRK14, AT3G16930, AT1G14205, chr31, AT1G06840, AT5G37473, AT4G26255,
RUG3, AT4G37690, AT4G04390, AT2G39280, AT1G13340, CAD1, AT1G35200, NIA2, AT1G18610, CAM1, AT3G15040, AT4G22400, CDF3, CBL1, AT4G15240, LEA, RBP-DR1, AT4G09890, AT2G14950, AT1G73950, PSY, AT4G14720, AT3G29070, AT4G18250, AT3G57790,
AT1G47740, CRY2, UMAMIT31, ASB1, AT1G70581, GLX2-1, ARL2, AT2G41890, AT1G19010, HHP1, AT5G26110, AT3G33080, OBF5, AT2G32240, AT5G48110, AT1G41790, LSM1B, AT5G35070, AT2G04740, AT1G32460, CYSD2, HB21, AT1G72141, DGD2, AT1G69580,
AT1G22065, AT1G53070, AT3G19320, GT18, JAL34, AT5G66290, AT5G02460, p24beta2, LIG6, AT2G24390, AT1G73470, SMP1, AT1G62520, AT3G24610, SKU5, AT1G17780, AT5G27247, ARF3, POP2, AT3G44810, IM, AT1G65940, DIN9, UTR5, AT3G05110,
AT4G02820, PEX1, AT2G40200, AT2G12860, AT1G30280, AT1G74750, DIR6, STIPL1, AT1G65240, UBQ14, AT1G44160, AT3G19274, AT3G53960, CYP705A16, BGLU27, AT4G19045, SCPL43, AT5G05820, PECT1, AT2G41250, AT5G18230, AT1G23130, AT5G24600, AT2G20320, AT4G19510,
AT1G10390, AL3, GH9B13, CYP709B1, DAA1, YUC2, MYB54, AT3G06440, ALPHA-VPE, AT4G26990, AT5G59660, AtIPCS2, AT3G62860, AT5G33070, KLCR2, NAPRT1, MSH3, AT2G33400, AT4G08540, AT1G76440, AT2G11626, AT1G52696, AT3G44000, AT5G29805, AT5G57480,
PAP20, SRFR1, AT3G22000, AT3G06270, AT5G36296, AT3G48180, AT3G19680, AT3G55350, EMS1, GGP1, SQP1, AT1G17090, CYP81D1, AT5G17233, AT5G20160, PUM2, AT4G15720, AT1G29140, UNE12, TOC132, AT1G06980, AT5G55180, AOC1, AT3G23570, CRP4,
AT1G52430, AT2G11330, NPR3, COPT1, AT3G20280, FAS1, AT3G43144, AT2G25310, ABCI19, AT3G13650, AT2G43110, SZF1, AT1G33420, ALE1, AT1G22600, AT5G58412, CYP704B1, AT1G29090, YSL8, AT3G04200, TRM18, RPT2, AT1G61060, AT5G25820, AT2G19210,
ECH2, AT1G02320, AT1G43624, AT1G68360, AT5G50830, AT4G18280, AT1G33607, SHM2, LAC3, AT2G03490, AT4G22165, ACR11, HIPP25, AT4G25410, AT3G13600, AT5G03285, UBP20, CASP2, AT3G45320, AT3G05858, LAP3, AT1G15630, AT5G56367, AT1G42710, CYP708A3,
FAB1, CA2, AT5G18245, RWA3, RBL4, AT4G29520, FMO GS-OX4, QUA1, AT1G43580, ABCG28, UNE2, AT3G52830, AT3G18900, AT1G21050, AT2G23093, WRKY69, AT1G55270, AT1G05120, AT2G30230, AT4G33830, AT1G66820, AT5G26050, AT1G28410, AT3G10040, AT5G11460,
GUS2, CYP702A7P, AT1G13635, AT1G64530, AT1G02360, HDG2, AT1G19450, TRFL2, CHX17, HSFA1D, ROPGEF14, AT5G43210, AT5G01715, AT3G23370, AT1G22790, AT2G31725, AT5G22760, AT5G35615, CPSF73-II, LUG, AT4G08640, DOGT1, AT1G50790, AT1G31440, AT3G20610,
AT1G69360, RWP1, AT3G29774, AT3G03456, HAC1, AT3G10910, AT1G50820, AT5G62750, XTH32, NRPB2, AT5G32800, AT4G29030, ELO3, ANT, AT2G06560, PFA-DSP4, AT1G28190, AT2G35070, AT2G40110, SAD2, AT4G18000, PARP1, AT1G32337, AT5G35970, AT4G37550,
AT1G51890, KUP11, ADA2A, TPPJ, AT4G13615, UGT76E12, AT3G28715, AT4G35070, NAC057, EMB2753, AT5G57580, AT1G54095, UBC36, AT1G26762, JAG
